Gene list: pycard
Species: Homo sapiens
Database: Harmonizome dataset GeneRIF Biological Term Annotations
Description: PYD and CARD domain containing. This gene encodes an adaptor protein that is composed of two protein-protein interaction domains: a N-terminal PYRIN-PAAD-DAPIN domain (PYD) and a C-terminal caspase-recruitment domain (CARD). The PYD and CARD domains are members of the six-helix bundle death domain-fold superfamily that mediates assembly of large signaling complexes in the inflammatory and apoptotic signaling pathways via the activation of caspase. In normal cells, this protein is localized to the cytoplasm; however, in cells undergoing apoptosis, it forms ball-like aggregates near the nuclear periphery. Two transcript variants encoding different isoforms have been found for this gene. [provided by RefSeq, Jul 2008] (NCBI Entrez Gene Database, 29108)
Set type: biological term
Association: gene-biological term associations from literature-supported statements describing functions of genes
Measurement: association by literature curation

Genes (5):
CASP1 CDKN2A CDKN2B NLRP3 PYCARD
